GO term: aspartate-tRNA(Asn) ligase activity
Species: Canis lupus familiaris
Database: Gene Ontology annotations
Description: Catalysis of the reaction: tRNA(Asx) + L-aspartate + ATP = aspartyl-tRNA(Asx) + diphosphate + AMP.
Identifier: GO:0050560
Synonyms: aspartate-tRNAAsn ligase activity
Parent terms: is a aminoacyl-tRNA ligase activity
Aspect: molecular function
Evidence codes: IEA electronic annotation

Genes annotated directly (1):
- DARS2 (aspartyl-tRNA synthetase 2, mitochondrial): enables, IEA
